Organism: Rattus norvegicus
Source: Gene Ontology annotations
Aspect: biological process
Evidence codes: IDA direct assay; IEP expression pattern

Genes annotated directly (2):
- Prl (prolactin): involved in, IEP PMID:26509893
- Hnf4a (hepatocyte nuclear factor 4, alpha): involved in, IDA PMID:12205093

Further genes annotated to more specific terms (8):
Actr2, Actr3, Ep300, Ezh2, Hdac2, Hdac8, Mef2c, Mir208b

GO term: response to trichostatin A
Any process that results in a change in state or activity of a cell or an organism (in terms of movement, secretion, enzyme production, gene expression, etc.) as a result of a trichostatin A stimulus.
Identifier: GO:0035983
Parent terms: is a response to antibiotic; is a response to nitrogen compound; is a response to oxygen-containing compound
Child terms with annotated genes: cellular response to trichostatin A (8)
